Set: PMC9886283-Table1.XLSX-target Module Dn symbol-Unnamed 4
Species: Homo sapiens
Database: Enrichr library Rummagene signatures
Study: PMC9886283
Set type: gene sets mined from supplementary tables of open-access papers
Resource: https://rummagene.com/

Labelled down (1422):
A2M, AARS1, ABCC10, ABCF1, ABCF3, ABI3BP, ACAD10, ACADM, ACADVL, ACAN, ACAT1, ACAT2, ACD, ACE, ACKR4, ACLY, ACOT9, ACTB, ACTN3, ACTR3, ACTR5, ACVR1, ACVR2A, ADAM10, ADAM19,
ADAMTS5, ADAP2, ADARB2, ADCY6, ADD3, ADGRB1, ADGRE2, ADGRE5, ADGRG1, ADH5, ADI1, ADM, ADO, ADRM1, AGFG2, AGL, AHCY, AIMP2, AKR7A2, AKR7A3, AKR7L, AKT1, ALAS1, ALDH18A1, ALDH7A1,
ALOX12, AMD1, AMDHD2, AMIGO2, AMOTL2, AMT, ANAPC5, ANK3, ANP32E, ANXA2, ANXA2P2, ANXA6, ANXA7, APAF1, APBB3, APOL1, APOL2, AQP5, AREL1, ARFIP2, ARHGAP1, ARHGEF40, ARID4B, ARL4C, ARMCX3,
ARNT2, ARPC4, ARPP19, ARSA, ASF1B, ASH2L, ASRGL1, ASS1, ATF1, ATF5, ATF6, ATG3, ATMIN, ATP1A3, ATP1B1, ATP2A3, ATP2C1, ATP5IF1, ATP5PD, ATP6V0B, ATP6V0E1, ATP6V1C1, ATP6V1D, AURKA, AVEN,
AVPI1, AXIN1, AZGP1, AZIN1, B4GAT1, BACE1, BACE2, BAD, BAG3, BCAT2, BCL2L11, BCL2L14, BCL7B, BECN1, BFSP1, BHLHE41, BICRA, BID, BIRC5, BLCAP, BLK, BLMH, BLTP2, BLTP3B, BMP2,
BNIP3, BNIP3L, BOP1, BRCC3, BRF1, BRINP1, BSDC1, BTAF1, BTG2, BTRC, BUD23, C1QA, C2CD3, C2CD5, CA2, CA6, CAAP1, CAB39, CABYR, CALB2, CALCOCO1, CALU, CALY, CAMK2N1, CAMSAP2,
CANT1, CAPN2, CARD10, CARF, CARM1, CARMIL1, CARS1, CASC3, CASK, CASP3, CASP4, CASP5, CAST, CAT, CAV1, CBFB, CBR1, CBX7, CCDC85B, CCDC86, CCHCR1, CCN5, CCNA2, CCNB1, CCNB2,
CCND1, CCND3, CCNF, CCNI, CCR5, CCT3, CCT6A, CD160, CD1D, CD248, CD2AP, CD300A, CD300C, CD320, CDADC1, CDC20, CDC23, CDC25A, CDC25B, CDC7, CDCA8, CDH13, CDH8, CDK1, CDK18,
CDK19, CDK4, CDK7, CDK8, CDKN1A, CDKN1B, CDO1, CEBPB, CEBPD, CELF1, CELF3, CEMIP2, CENPM, CEP104, CEP170, CEPT1, CETN2, CETN3, CFAP410, CGGBP1, CGRRF1, CHAC1, CHEK2, CHERP, CHIC2,
CHKB, CHMP6, CHPF, CIAPIN1, CIRBP, CKAP4, CLCA2, CLCN4, CLDN5, CLIC4, CLSTN1, CLTA, CLTB, CLTC, CLUH, CMA1, CNDP2, CNGA1, CNKSR1, CNNM2, CNNM4, CNR2, COASY, COG2, COG4,
COL4A2, COL8A2, COMMD4, COPB2, COPE, COPS4, COPS7A, COPS7B, COQ3, COQ6, COTL1, COX6B1, COX8A, COXFA4L2, CPE, CPM, CPNE3, CPOX, CPSF1, CRABP1, CRB1, CREG1, CRK, CRTAP, CRTC1,
CRYZ, CSAD, CSE1L, CSK, CSNK1A1, CSNK1E, CSNK2A1, CSNK2A2, CSNK2A3, CSRP1, CTCF, CTF1, CTNNBIP1, CTNND1, CTSD, CTSL, CTSS, CTSV, CUEDC1, CUL7, CXCL12, CXCL5, CXCL6, CXCR4, CYBC1,
CYC1, CYCS, CYP19A1, CYP2R1, CYP39A1, CYP46A1, CYP4F11, CYP4F12, CYP4F2, CYTH4, CYTIP, DAAM1, DAG1, DBF4, DBT, DCPH1, DCTD, DDAH1, DDIT4, DDX1, DDX25, DDX47, DECR1, DENND1B, DERA,
DESI2, DFFA, DGUOK, DHRS7, DIP2C, DIPK1A, DLD, DNAAF11, DNAI4, DNAI7, DNAJA3, DNAJB1, DNAJB14, DNAJB6, DNAJC9, DNALI1, DNM1L, DNMT3A, DNTTIP2, DPH2, DPYSL2, DRAP1, DSE, DUSP14, DUSP3,
DUSP4, DUSP6, DYNC1I2, DYNLT3, EAPP, EBNA1BP2, EBP, ECD, ECHS1, EDEM1, EDF1, EDN1, EFCAB14, EGFL6, EGR4, EHD4, EHF, EHHADH, EIF2AK1, EIF3B, EIF3L, EIF4EBP1, EIF5, ELAC2, ELAVL1,
ELF1, ELF2, ELF4, ELOVL2, ELOVL5, ELOVL6, EMC7, EMSY, ENOPH1, ENTPD1, ENTR1, EPB41L2, EPHA2, EPN3, EPRS1, EPS15L1, ERBB2, ERG, ERLIN2, ERO1A, ERP44, ESD, ESM1, ETFB, ETS2,
ETV6, EXOSC4, EXT1, EXTL2, EZH2, FABP5, FABP5P3, FAHD2A, FAHD2B, FAM111A, FAM193A, FAM20B, FANCG, FARSA, FASN, FBLN1, FBXL4, FBXO21, FBXO42, FBXO7, FCER1A, FCER1G, FCN1, FCN2, FDFT1,
FEN1, FFAR3, FGD1, FHL2, FILIP1L, FIS1, FKBP15, FKBP1A, FKBP1C, FKBP3, FKBP4, FKBP9, FKRP, FLRT2, FLT1, FMO4, FOSL1, FOXA1, FOXF2, FOXJ3, FOXM1, FOXO3, FRMPD1, FRS2, FRS3,
FUT1, FXYD6, FXYD6P3, FXYD7, FZD3, FZD6, FZD9, G3BP1, G6PC3, GAA, GAB2, GAB4, GABPB1, GABRA5, GABRG3, GADD45A, GALE, GAS6, GCKR, GDF15, GET1, GFPT1, GFUS, GID4, GINS2,
GJA1, GJA5, GLI3, GLOD4, GLRX, GLT8D1, GMPPA, GMPR, GNA11, GNAI2, GNAL, GNAS, GNB5, GNG4, GNPAT, GNPDA1, GPATCH2, GPATCH2L, GPATCH3, GPC1, GPD1L, GPI, GPR153, GPR162, GPR176,
GPR4, GPR42, GPRASP1, GRAMD2B, GRB7, GREB1L, GREM2, GRIK1, GRK5, GRN, GRPEL1, GRWD1, GSDMD, GSS, GSTP1, GSTZ1, GTF2A2, GTF2E2, GTF3C3, GTPBP8, GTSE1, GUSB, H2AC4, H2AC8, H2AZ1,
H2BC13, HACD3, HADH, HAT1, HAUS4, HAX1, HBP1, HDAC2, HDAC6, HDAC9, HDC, HDLBP, HEATR1, HGS, HIRIP3, HLTF, HLX, HMG20B, HMGCR, HMGCS1, HMOX1, HNRNPA3, HNRNPK, HOMER3, HOPX,
HOXA10, HOXA5, HOXA6, HOXC4, HPN, HRC, HS3ST2, HSD17B10, HSDL2, HSP90AA1, HSP90AA4P, HSPA14, HSPA4, HSPA8, HSPB1, HSPD1, HTATSF1, HTRA1, HYAL1, HYI, IARS2, ICMT, IER3, IFNAR1, IFRD2,
IGBP1, IGBP1C, IGF1R, IGF2R, IGFBP3, IKBKE, IL13RA2, IL18RAP, IL1A, IL23A, IL36RN, ILF2, ILK, ILRUN, IMPDH2, INAVA, INPP1, INPP5K, INTS1, INTS3, IQCE, IQSEC2, IRF6, IRX4, ITGA8,
ITGAE, ITGAL, ITGB1, ITGB1BP1, ITGB5, ITGB7, ITIH3, ITPR3, JCAD, JMJD6, JPH2, JPT1, JUN, KAT6A, KAZALD1, KCNK3, KCNMA1, KCNQ2, KCNS3, KCTD5, KDELR2, KDM2A, KDM3A, KDM4B, KDM4C,
KDM5B, KDM6A, KDM8, KEAP1, KHDC4, KHNYN, KIF15, KIF16B, KIF20A, KIF2C, KIF4A, KIF4B, KIF5B, KIFBP, KLHDC2, KLHDC3, KLHDC4, KLHL20, KLHL24, KLHL4, KRT18, KRT33A, KRT8, KTN1, LACTB2,
LAGE3, LAMC3, LAP3, LAPTM5, LARP4B, LBR, LCK, LCOR, LEMD3, LEPR, LGALS1, LIG1, LIMK2, LIPA, LMNB2, LMO3, LONP1, LOXL1, LPGAT1, LRP10, LRPAP1, LRRC41, LSM4, LSM5, LYPLA1,
LYRM1, LZTS3, MACF1, MADCAM1, MAGI2, MAK16, MALT1, MAN2B1, MAN2B2, MAN2C1, MANEA, MAP1LC3B, MAP1LC3B2, MAP2K5, MAP3K3, MAP3K4, MAP3K7, MAP3K7CL, MAP4K4, MAPK1IP1L, MAPK3, MAPK8IP2, MAPK9, MAPKAPK2, MAPKAPK5,
MAPKBP1, MARK3, MAST2, MAST3, MAU2, MAX, MBNL1, MBOAT7, MBTD1, MBTPS1, MCM10, MCM2, MCM3, MCM7, MCMBP, MCOLN3, MEAF6, MEAK7, MEGF6, MEST, METTL1, METTL25B, MFN2, MGAT3, MICAL2,
MICALL1, MICU1, MID2, MIER2, MIF, MINAR1, MINK1, MKI67, MKLN1, MKRN2, MLEC, MMACHC, MNT, MOCS1, MORC2, MOXD1, MPC2, MPPE1, MPZL1, MRM1, MRPL12, MRPL13, MRPL17, MRPL19, MRPL28,
MRPL46, MRPS12, MRPS16, MRPS2, MRPS7, MSH6, MSL2, MSMO1, MSR1, MT1X, MT2A, MTERF3, MTFR1, MTHFD2, MTM1, MTREX, MVP, MYCBP, MYF5, MYL4, MYNN, MYO10, MYOM1, MYOM2, MZF1,
MZT2A, MZT2B, N4BP1, N4BP2L1, N4BP3, NAALAD2, NCAPD3, NCAPG, NCAPH, NCK2, NCOA3, NDC1, NDRG1, NDUFA5, NDUFA6, NDUFAB1, NDUFB8, NELFCD, NELL2, NENF, NET1, NEUROD6, NF1, NFIB, NFKB2,
NFU1, NGFR, NGRN, NIPBL, NIPSNAP1, NIT1, NKIRAS2, NLE1, NMT1, NNT, NOLC1, NOSIP, NOTCH4, NOX4, NPC1, NPC2, NPDC1, NPEPL1, NPHP4, NPTX2, NR2F6, NR3C1, NR3C2, NRAS, NRCAM,
NRDE2, NRIP1, NSMAF, NTSR2, NUAK1, NUCB2, NUDC, NUDCD3, NUDT9, NUFIP1, NUP37, NUP43, NUP62CL, NUP85, NUP88, NUP93, NUSAP1, NVL, NXF3, NXN, OARD1, OGA, OIP5, OS9, OSBPL10,
OSBPL2, OSGEP, OVOL1, OXA1L, OXSR1, P4HA1, PAFAH1B1, PAFAH1B3, PAFAH2, PAICS, PAK4, PALM, PAN2, PAPSS2, PAQR4, PARK7, PARM1, PARN, PARP1, PARP2, PARVA, PCBD1, PCCB, PCDHA9, PCGF1,
PCGF3, PCK2, PCM1, PCMT1, PCNA, PCSK7, PCYOX1L, PDE1B, PDE6B, PDGFC, PDGFD, PDHB, PDHX, PDIA2, PDIA5, PDS5A, PDXK, PEA15, PEG10, PEX11B, PEX14, PEX5L, PFKP, PFN1, PGAM1,
PGAM4, PGRMC1, PHB1, PHC1, PHF21A, PHF24, PHF3, PHF7, PHGDH, PHKB, PHLDA1, PIAS4, PIGN, PIGQ, PIK3C3, PIN1, PIP4K2B, PKD1, PLA2G15, PLA2G3, PLA2G4A, PLA2G7, PLAAT3, PLAU, PLCXD1,
PLEKHA5, PLEKHB2, PLEKHG3, PLEKHM1, PLIN2, PLK1, PLLP, PLOD3, PLS1, PLSCR3, PMF1, PMF1-BGLAP, PMM2, PNKP, PNMT, PNP, POLDIP3, POLM, POLR2A, POLR2I, POLR2K, POLR2L, POLR3C, POP4, POU3F1,
PPA2, PPARA, PPIB, PPIC, PPIE, PPM1F, PPM1G, PPP1CA, PPP1R12B, PPP2R3C, PPP2R5A, PPP2R5E, PPP6R2, PRAF2, PRCP, PRDM4, PRKACA, PRKAG1, PRKAG2, PRKCG, PRMT1, PRMT5, PRMT7, PROS1, PRPF4,
PRPF8, PRR13, PRR7, PRSS23, PSIP1, PSMB3, PSMB5, PSMB8, PSMB9, PSMD10, PSMD2, PSMD4, PSMD9, PSME1, PSME2, PSMG1, PSMG2, PSRC1, PTCD2, PTP4A3, PTPN1, PTPN12, PTPRB, PTPRF, PTPRK,
PUF60, PWP1, PXDC1, PXMP2, PXN, PYCR1, PYGL, PYGM, RAB11FIP2, RAB15, RAB1B, RAB1C, RAB36, RAB5C, RAB5IF, RAB6A, RAB6C, RAB6D, RAB8B, RAE1, RAI14, RALA, RALGPS1, RALY, RAN,
RANBP1, RANBP10, RAP2B, RBM15, RBM25, RBM34, RCHY1, RCN3, RCOR1, RECQL, REEP5, REM1, REPS2, RFC2, RFC4, RFC5, RFTN1, RGCC, RGP1, RGS10, RGS20, RHEB, RHOA, RHOT2, RIPK1,
RIPK4, RMDN3, RNASEH2A, RND3, RNF122, RNF167, RNF25, RNH1, RNMT, RNPS1, RPA1, RPIA, RPL18, RPL22, RPL27, RPN1, RPS4X, RPS6KA1, RPS6KB2, RRAGA, RRP1B, RTCA, RTN2, RTRAF, RUFY1,
RUNDC3B, RUNX1T1, RUNX2, RUVBL1, RXRB, RXYLT1, RYBP, S100A13, S100A4, S100A6, SACM1L, SAR1B, SCAMP5, SCAPER, SCARB1, SCARF1, SCCPDH, SCNM1, SCRN1, SDC1, SDHA, SDHB, SEC23IP, SEC63, SEH1L,
SEMA3B, SEMA3C, SEMA5A, SENP6, SERPINB3, SERPINB4, SERPINB5, SERTAD3, SETMAR, SFN, SFPQ, SGCG, SH2D2A, SH3BP2, SH3GL1, SH3PXD2A, SHB, SIRPA, SKIC2, SKIC8, SKP1, SLC12A9, SLC14A2, SLC16A2, SLC22A17,
SLC24A1, SLC25A28, SLC25A3, SLC25A32, SLC26A4, SLC27A6, SLC2A14, SLC2A3, SLC2A6, SLC35A1, SLC35A3, SLC35B1, SLC35F2, SLC38A1, SLC44A1, SLC50A1, SLC52A1, SLC52A2, SLC6A8, SLC7A1, SLC8B1, SLC9A8, SMARCA4, SMARCAL1, SMARCC1,
SMARCD1, SMARCD2, SMC4, SMG1, SMNDC1, SMUG1, SMURF2, SNAI2, SNAPC1, SNED1, SNRPA1, SNRPD3, SNTA1, SNX13, SNX6, SNX7, SORBS3, SOX4, SOX5, SP4, SPAG7, SPARCL1, SPI1, SPIDR, SPOCK3,
SPON2, SPR, SPRED2, SPTLC2, SPTSSA, SQOR, SQSTM1, SREBF2, SRP54, SRP72, SRPRB, SRR, SST, ST7, ST8SIA4, STAMBP, STAT3, STAT6, STIM1, STK25, STK4, STMN1, STUB1, STX4, SUPT5H,
SUPV3L1, SUV39H1, SUZ12, SV2A, SYN1, SYNCRIP, SYPL1, SYT17, TACC3, TAF13, TAF1B, TAF4B, TAF6L, TARBP1, TARS2, TBC1D13, TBC1D5, TBK1, TBP, TBPL1, TCEA2, TCF3, TCF7, TCP11L1, TEAD3,
TECR, TENT4A, TERF2IP, TESK1, TFAP2A, TFB2M, TFDP1, TFDP3, TFE3, TFEB, TFPI2, TGFB3, TGFBR2, THAP11, THBS2, THOP1, THTPA, TIMELESS, TIMM17B, TIMM44, TIMM9, TIMP1, TIMP2, TIPIN, TJP3,
TK1, TLCD3A, TLE1, TLN1, TM4SF1, TM9SF2, TM9SF3, TMCC2, TMCO1, TMED10, TMEM109, TMEM127, TMEM151B, TMEM158, TMEM267, TMEM50A, TMEM97, TMLHE, TMPRSS4, TMX1, TNFRSF11A, TNFRSF21, TNIP1, TNS3, TNXA,
TNXB, TOB2, TOMM34, TOMM70, TOP2A, TOR1A, TP53, TP53BP1, TP53BP2, TP63, TPCN1, TPI1, TPP1, TPT1, TPT1P8, TPTEP2-CSNK1E, TPX2, TRAK2, TRAM2, TRAP1, TRAPPC3, TREM2, TRIB1, TRIB3, TRIM28,
TRIM31, TRIM33, TRIM45, TRIM52, TRMT1, TRMT61A, TSC1, TSC22D3, TSG101, TSN, TSPAN3, TSPAN4, TSPAN6, TSPOAP1, TTF2, TTI1, TUBA1A, TUBB6, TUBG1, TUBGCP4, TUBGCP5, TUT4, TWF2, TXLNA, TXN,
TXNDC9, TXNRD1, TYMP, TYMS, UAP1L1, UBA2, UBAC1, UBE2A, UBE2B, UBE2C, UBE2L6, UBE2V2, UBE3C, UBFD1, UBL4A, UBL5, UCN, UFM1, UGCG, UGDH, UMPS, UNC50, UNC5C, UQCRB, UQCRFS1,
UQCRFS1P1, USP1, USP22, USP25, USP27X, USP47, USP7, USPL1, UTP25, UTP3, UVRAG, VAMP5, VAPB, VAT1, VAV2, VDAC1, VDAC2, VEGFA, VGLL4, VIL1, VIM, VPS9D1, VRK1, WASHC4, WASHC5,
WDR25, WDR45B, WDR73, WDR77, WDTC1, WIPF2, WLS, WRN, WWP2, XBP1, XPO1, XPO6, YBX3, YJU2, YKT6, YME1L1, ZBTB16, ZBTB22, ZBTB38, ZCCHC10, ZCCHC8, ZDHHC11, ZDHHC11B, ZDHHC6, ZEB1,
ZFP36, ZFR2, ZNF189, ZNF219, ZNF235, ZNF24, ZNF274, ZNF280D, ZNF354A, ZNF395, ZNF451, ZNF486, ZNF506, ZNF580, ZNF593, ZNF609, ZNF623, ZNF679, ZNF722, ZNF735, ZNF839, ZZZ3
